# peptidyl-lysine monomethylation

Organism: Homo sapiens
Source: miEAA, miRPathDB GO Biological process mature

microRNAs (1):
hsa-miR-186-5p
